Transcription factor: NEUROG2 (neurogenin 2) (part 4 of 4)
Species: Homo sapiens
Database: UniBind robust binding sites
Method: ChIP-seq peaks with a well-placed motif match, within 1000 bases of a transcription start site; from most of the collection's experiments

Genes with a site, most supported first, continued:
AC092807.3, ENSG00000279778, CDC7, RPAP2, GLMN, H3P3, CHCHD2P5, SLC44A3-AS1, THAP3P1, CDK4P1, NTNG1, ENSG00000289612, ENSG00000224550, EEIG2, AMPD2, AL158847.1, PHTF1, TRIM33, SIKE1, AL136376.1, ENSG00000226755, TENT5C, TENT5C-DT, PEX11B, GNRHR2,
PRKAB2, ENSG00000180867, AC242426.2, RNVU1-3, LOC124904411, CA14, AC242988.1, MCL1, LOC107985203, ENSG00000259357, AL590133.1, GABPB2, PSMD4, RFX5, RFX5-AS1, SELENBP1, RIIAD1, TDRKH, TDRKH-AS1, RORC, AL450992.3, NPR1, CRTC2, RPL34P5, ATP8B2,
RPSAP17, ENSG00000237920, SHC1, EFNA3, SLC50A1, SCAMP3, FDPS, RIT1, LMNA, AL590666.4, PYDC5, ENSG00000290105, DCAF8, DCAF8-DT, TSTD1, ENSG00000270149, RGS4, RGS5-AS1, LINC01363, CD247, AL359962.3, SCYL3, LINC01681, MIR1295A, MIR1295B,
FMO6P, MYOC, LOC100129573, TPR, ODR4, ENSG00000228215, GLRX2, PKP1, NAV1, ENSG00000235121, SHISA4, ADIPOR1, LINC01353, BTG2-DT, AL592114.3, LRRN2, CNTN2, ENSG00000235363, RHEX, ENSG00000287046, SYT14, BPNT2P1, AL356310.1, FLVCR1, FLVCR1-DT,
KRT18P12, ESRRG, GPATCH2, SPATA17, ENSG00000228536, MTARC1, ENSG00000286231, LINC02257, TP53BP2, ENSG00000288999, CNIH3, ACBD3, PARP1, ENSG00000287627, RPS27P5, WNT9A, OBSCN, LOC124904535, TRIM11, H2AC25, H2BC26, CAPN9-AS1, C1orf198, ENSG00000223393, ENSG00000229595,
SPRTN, EXOC8, ENSG00000224436, SIPA1L2, KCNK1, ENSG00000289305, AL139161.1, GREM2, THAP12P8, ENSG00000225401, SMYD3, RNA5SP298, LOC124902532, ENSG00000229672, ENSG00000287023, AL355303.1, RBM17, PFKFB3-AS1, ENSG00000289934, ITIH2, GATA3, ENSG00000272436, USP6NL, ECHDC3, CAMK1D,
OPTN, ENSG00000289266, SEPHS1, ENSG00000289585, BEND7, ENSG00000235410, FAM107B, ACBD7, FAM171A1, ITGA8, ST8SIA6, AL356113.1, ENKUR, THNSL1, ABI1, AL160291.1, AL355501.1, JCAD, HMGB1P7, ENSG00000234811, ITGB1, ITGB1-DT, ZNF25, ZNF25-DT, RNU6-795P,
ENSG00000290535, SEPTIN7P9, ZNF487, ZNF485, CAP1P2, EIF2AP4, ENSG00000231906, MIR4294, C10orf71, ENSG00000270192, CCDC6, LINC01553, RHOBTB1, LOC107984236, STOX1, LOC101928994, SLC29A3, VSIR, VDAC2, AL589863.2, KCNMA1-AS2, LDB3, ADIRF, IFIT1, HECTD2,
EXOC6, ENSG00000232805, FRA10AC1, AL139124.1, ENSG00000274691, PDLIM1, FRAT1, FRAT2, ENSG00000225850, RRP12, AL355490.2, SEC31B, POLL, DPCD, HPS6, PITX3, FBXL15, C10orf95, C10orf95-AS1, ARL3, SFXN2, SH3PXD2A-AS1, SH3PXD2A, STN1, GSTO2,
ADD3, ADD3-AS1, LOC105378482, RN7SKP288, MIR4680, CASP7, HSPA12A, ENO4, LINC01561, AC009988.1, ATE1, ENSG00000226864, CTBP2, DHX32, C10orf90, GLRX3, AL162274.1, ENSG00000289568, B4GALNT4, ANO9, AC131934.1, DEAF1, TMEM80, EPS8L2, RPLP2,
SNORA52, CRACR2B, CD151, CHID1, TOLLIP, TOLLIP-DT, KCNQ1OT1, PHLDA2, STIM1, STIM1-AS1, MIR4687, OR51B8P, ENSG00000224295, TRIM5, TRIM22, OR52U1P, OR52P1, LOC101927825, ARFIP2, TIMM10B, ENSG00000283977, OR10A4, AC027804.1, SYT9, EIF3F,
TMEM41B, SWAP70, AC011092.3, ADM, CTR9, ZBED5, ZBED5-AS1, MICAL2, PARVA, AC009806.1, INSC, TPH1, ENSG00000256464, SPTY2D1, SLC6A5, LINC01495, LOC105376588, FIBIN, MIR8087, ELP4, IMMP1L, AL049629.1, SLC1A2, AC090692.3, PRR5L,
RAG1, TRAF6, ENSG00000280331, LRRC4C, CD82, AC010768.2, TSPAN18-AS1, LOC100507384, MADD-AS1, ENSG00000254879, ENSG00000182565, UBTFL7, OR2AH1P, P2RX3, OR9I3P, GLYAT, OR10V2P, LINC00301, LOC101927495, DAGLA, TUT1, ENSG00000255508, GANAB, SNORA57, CSKMT,
ENSG00000255432, C11orf98, NXF1, ATL3, SPINDOC, AP006333.2, FERMT3, PYGM, EHD1, ARL2, ARL2-SNX15, TIGD3, ENSG00000289231, ENSG00000278217, LTBP3, KCNK7, SIPA1, AP5B1, MUS81, CFL1, CCDC85B, DRAP1, SF3B2, MRPL11, ENSG00000179038,
NDUFV1, NDUFV1-DT, ENSG00000239559, LOC338694, DHCR7, DHCR7-DT, KRTAP5-10, AP000867.5, KRTAP5-11, ENSG00000256007, ENSG00000285693, RPL15P16, P2RY6, DNAJB13, KCNE3, POLD3, MIR4696, MAP6, AP000785.1, ACER3, TENM4, PCF11, AP003059.2, CTSC, LOC101929174,
AP000786.1, KDM4E, TRPC6, KIAA1191P2, YAP1, DCUN1D5, MTND1P36, ENSG00000254824, RNU4-55P, AP003173.1, C11orf65, PPP2R1B, C11orf52, TIMM8B, SDHD, ENSG00000255292, NCAM1, ZPR1, TAGLN, FXYD6, FXYD6-FXYD2, HYOU1, HMBS, H2AX, HINFP,
MCAM, ENSG00000289553, RNU6-256P, HSPA8, VWA5A, PANX3, SLC37A2, TMEM45B, ENSG00000254842, NTM, JAM3, NINJ2, NINJ2-AS1, ENSG00000256902, TSPAN9-IT1, AC005912.2, ENSG00000236908, GAPDH, LPAR5, PIANP, CD4, ENSG00000256552, LOC124900334, AC006581.1, YBX3,
DUSP16, HTR7P1, AC073651.1, MGST1, SOX5, SSPN, TM7SF3, MED21, ENSG00000256557, LOC100420981, AC087588.2, AC012038.2, DBX2, SLC38A1, AC004466.2, CCDC184, OR8S1, KANSL2, CACNB3, CERS5, AC008147.1, LARP4, ATF1, CSRNP2, NR4A1,
ATG101, AC121757.1, KRT74, SP1, OR10U1P, OR10AE3P, DNAJC14, TMEM198B, MIP, ACKR5, GLI1, MIR616, LOC128125814, DTX3, ENSG00000257953, KRT8P19, AVPR1A, AC078962.1, HMGA2-AS1, ZFC3H1, THAP2, FAABTP, OSBPL8, ENSG00000257526, ENSG00000257564,
AC068993.2, LIN7A, LRRIQ1, TSPAN19, ENSG00000257820, AC073655.1, ENSG00000287454, SLC9A7P1, DRAM1, ASCL1, C12orf42, AC084364.3, NT5DC3, ENSG00000257327, C12orf75, ENSG00000257611, ENSG00000258072, FICD, LINC01498, TMEM119, AC087893.2, KCTD10, UBE3B, GIT2, ATP2A2,
ENSG00000279925, SH2B3, ENSG00000244060, PTPN11, MIR1302-1, ENSG00000257476, TBX3, TBX3-AS1, LOC105370024, BICDL1, GCN1, DYNLL1, NRAV, MIR4304, MTRFR, RILPL1, CCDC92, ZNF664, ENSG00000274874, ENSG00000256502, ENSG00000279976, AC117500.3, MPHOSPH8, ENSG00000279951, LINC01072,
IFT88, LOC105370103, RPSAP54, MIPEP, PCOTH, ATP8A2, SHISA2, ENSG00000218198, ENSG00000289302, ENSG00000237879, RN7SKP1, MIR621, FAM216B, ENSG00000235285, TPT1, AL138963.4, VPS36, ENSG00000234421, LMO7, LMO7-AS1, ENSG00000118903, AC001226.1, POU4F1, SLITRK6, UGGT2,
IPO5, EFNB2, MYO16-AS1, ANKRD10, AL139384.2, F10, GRTP1, CFAP97D2, OR11K2P, OR4N2, OR4K1, PIP4P1, PNP, RNASE1, TRAV26-1, TRAV38-1, TRAJ61, MMP14, RNF212B, PCK2, TM9SF1, ENSG00000288820, MDP1, ENSG00000260669, SDR39U1,
ENSG00000258744, ENSG00000278587, ARHGAP5, ENSG00000258655, SNX6, AL133304.3, SSTR1, MIA2-AS1, FKBP3, RNU6-552P, ENSG00000289531, CDKL1, AL359397.1, NIN, AL358332.1, ENSG00000258981, AL365295.1, KTN1, AP5M1, EXOC5, ACTR10, ARID4A, PSMA3-AS1, PPM1A, PLEKHG3,
ENSG00000224861, PALS1, ENSG00000258626, ZFP36L1, ENSG00000274397, MIR7843, AC004828.2, PSEN1, PAPLN, ENSG00000133961, TMED10, AL691403.2, FOS, RNA5SP387, ENSG00000280494, TTLL5, ERG28, IFT43, ANGEL1, LINC02288, ADCK1, ENSG00000284959, AL136040.2, FLRT2, AL049775.3,
GALC, ENSG00000258752, TTC7B, AL135818.2, CPSF2, NDUFB1, SERPINA6, SERPINA3, SCARNA13, VRK1, AL160313.1, MIR151B, YY1, SLC25A29, LINC00523, ENSG00000275161, ENSG00000225746, AL137779.1, ZNF839, TRAF3, TRMT61A, ENSG00000260285, KIF26A, ENSG00000258748, ENSG00000289840,
TMEM179, CDCA4, TEX22, MTA1, MTA1-DT, ATP10A, MIR4715, ENTREP2, TJP1, EMC4, ENSG00000280396, PLCB2, OIP5-AS1, ENSG00000289277, TRIM69, SORD, AC051619.4, AC091074.2, CEP152, ENSG00000259700, USP8, TMOD3, LOC107983981, AC025271.3, POLR2M,
BNIP2, ENSG00000259238, ENSG00000259564, AC103740.2, FBXL22, ENSG00000279268, HACD3, LCTL, CORO2B, ENSG00000259286, LINC02205, ENSG00000259532, MPI, SNUPN, ENSG00000260235, ISL2, SCAPER, AC104758.4, ENSG00000291296, ADAMTS7P3, CHRNB4, ENSG00000290426, TMED3, AC021483.2, LOC105370921,
RPS17, ENSG00000278013, ENSG00000284803, BTBD1, MIR4515, BNC1, RN7SL417P, ENSG00000259570, ENSG00000176700, AKAP13, LINC01586, AC087284.1, GABARAPL3, NR2F2, TTC23, LRRC28, LYSMD4, RN7SL209P, MSLNL, LMF1, UBE2I, TSR3, GNPTG, RPS2, SNORA64,
ENSG00000255198, ENSG00000255513, NHERF2, NTHL1, TSC2, MLST8, RNPS1, ENSG00000260778, NTN3, LOC101929566, ZSCAN10, ENSG00000228146, TIGD7, ZNF75A, DNASE1, NUDT16L1, SEPTIN12, SMIM22, UBN1, USP7, LOC124900378, NOMO1, ACSM5, EEF2K, COG7,
LOC124903667, AC008870.3, IL4R, AC106739.1, SH2B1, TUFM, RABEP2, ZNF688, AC002310.2, ENSG00000260678, TRIM72, TGFB1I1, ENSG00000280132, VPS35, GPT2, NCOA5LP, TENT4B, LOC124903770, SNX20, NOD2, ENSG00000261190, AC009039.1, LOC100288763, CHD9, MIR3935,
AC026461.3, RSPRY1, PSME3IP1, CSNK2A2, AC009107.1, ENSG00000261178, TK2, AC010542.4, CMTM2, CIAO2B, CES2, CBFB, B3GNT9, ENSG00000280163, ZDHHC1, GFOD2, DUS2, DDX28, MIR6773, TMED6, ENSG00000259900, AARS1, DDX19B, COG4, SF3B3,
AC004943.1, AC009120.5, AC009163.4, TMEM170A, ENSG00000261717, ENSG00000260092, TMEM231, AC025287.2, ENSG00000259867, GCSH, ENSG00000260643, ENSG00000284512, GAN, ENSG00000289067, AC092142.2, RN7SL134P, RNA5SP432, AC040169.4, LINC00311, AC135012.2, AC010531.7, LOC100129215, ENSG00000260420, MVD, SNAI3-AS1,
APRT, LOC101927793, AC092120.1, ENSG00000197912, TUBB3, AC092143.2, URAHP, PRDM7, MYO1C, AC006435.3, ENSG00000272911, CTNS, SHPK, ENSG00000262304, ZZEF1, CYB5D2, UBE2G1, SPNS2, ENSG00000229782, ARRB2, ZMYND15, CXCL16, ENO3, ACADVL, ELP5,
CTDNEP1, KCTD11, CHRNB1, ZBTB4, RNF227, CFAP52, STX8, AC005291.2, AC015908.3, ARHGAP44, ARHGAP44-AS1, AC005863.1, TTC19, ZSWIM7, ENSG00000239203, ZNF624, AC098850.2, MPRIP, AC104024.4, ALKBH5, AC087164.1, ULK2, AC015726.2, AKAP10, LINC03146,
NOS2, TMEM97, BLTP2, ERAL1, FAM222B, CORO6, AC104564.2, AC011840.3, ENSG00000279431, RNF135, AC138207.4, ENSG00000278977, TMEM98, CCL2, CCL18, AC243830.2, TADA2A, ACACA, RPL23, SNORA21, ORMDL3, LRRC3C, AC090844.2, MSL1, KRT24,
KRT10-AS1, KRTAP3-2, KRTAP1-4, KRTAP9-6, KRT34, AC125257.2, CAVIN1, CCDC43, ENSG00000279879, ADAM11, FMNL1, ENSG00000267121, PLEKHM1, CDC27, KPNB1, KPNB1-DT, LRRC46, MRPL10, AC004477.2, AC103702.1, ZNF652, ZNF652-AS1, NGFR-AS1, SLC35B1, AC015795.1,
DLX3, TMEM92, RPL5P33, COX11, STXBP4, LOC101927389, TRIM37, LOC124904039, TUBD1, RPS6KB1, AC005856.1, LINC02875, INTS2, AC005972.3, MAP3K3, RGS9, KPNA2, LINC01497, ATP5PD, KCTD2, ARMC7, GRB2, MIR3678, MYO15B, WBP2,
ACOX1, TEN1, TEN1-CDK3, RNF157-AS1, SPHK1, AANAT, TK1, AFMID, SOCS3, SOCS3-DT, C1QTNF1-AS1, AC100791.2, AC100791.3, LOC124904072, GAA, ENSG00000279259, AC127496.4, BAIAP2, BAIAP2-DT, SLC38A10, HGS, ARL16, ENSG00000262831, NOTUM, DCXR,
DCXR-DT, CCDC57, AC132872.1, LINC01970, UTS2R, FN3K, USP14, COLEC12, LINC00667, COP1P1, ANKRD12, RAB31, SEH1L, CEP192, ENSG00000266969, ENSG00000283294, GREB1L, RPL34P32, SLC35D4, CABYR, ZNF521, SS18, RMP24, ENSG00000278986, ENSG00000279543,
MIR924HG, KC6, MIR4319, C18orf32, AC100778.3, MIR1539, CXXC1, RAB27B, LINC01416, AC009271.1, AC027097.2, ENSG00000267396, AC090213.1, RPLP0P12, ENSG00000260440, AC105094.2, ENSG00000279236, ENSG00000264845, ENSG00000279221, AC091646.1, AC079070.1, ADNP2, SPMAP2, CFD, AC005379.1,
ENSG00000290166, PWWP3A, NDUFS7, REEP6, PCSK4, TLE2, TLE5, GNA11, ENSG00000280239, PLIN4, SEMA6B, MYDGF, TICAM1, NRTN, CLPP, AC011491.3, AC022146.2, HNRNPM, ENSG00000279827, FBXL12, UBL5, ENSG00000167807, FDX2, ILF3-DT, ILF3,
YIPF2, TIMM29, SPC24, ENSG00000289985, ZNF763, AC018761.3, NFIX, ENSG00000267598, AC011446.3, MIR27A, MIR23A, MIR24-2, BRME1, CC2D1A, PRKACA, SMIM46, PKN1, PTGER1, ADGRE2, AKAP8, AC005785.1, CLEC4OP, ENSG00000288618, SLC35E1, ENSG00000268790,
F2RL3, AC020913.3, PGLS, PGLS-DT, MAP1S, RAB3A, REX1BD, BNIP3P19, ZNF737, ZNF708, NUDT19, ENSG00000267475, CEP89, ENSG00000270849, LSM14A, ZNF181, AC020910.5, MAG, ENSG00000226510, KMT2B, KIRREL2, ZFP82, AC092295.1, ZNF260, ZNF570,
ZNF569, CAPN12, HNRNPL, CCER2, ZNF546, ZNF780A, AC005614.1, ENSG00000269749, B3GNT8, ATP1A3, ENSG00000285505, ERF, ENSG00000268643, CIC, AC006213.2, ENSG00000267191, MIR4531, TRAPPC6A, BLOC1S3, GIPR, QPCTL, SNRPD2, HIF3A, ENSG00000279161, LIG1,
ZSWIM9, RASIP1, AC026803.2, FTL, PRRG2, NOSIP, CPT1C, AC011495.3, PTOV1, PTOV1-AS1, CTU1, SIGLECL1, NKG7, ZNF320, IL11, U2AF2, AC093390.2, MBOAT2, ENSG00000290023, ENSG00000230886, AC093904.1, AC104794.3, FLJ33534, CIMIP5, MIR3681,
AC068286.1, CYRIA, KCNS3, TDRD15, AC012506.1, SELENOI, ADGRF3, CIMIP2C, SLC35F6, UCN, ENSG00000280154, GALNT14, RNA5SP90, VIT, STRN, ENSG00000235586, SRSF7, GEMIN6, DHX57, MORN2, MAP4K3, MAP4K3-DT, LOC101929667, PKDCC, MTA3,
DYNC2LI1, SIX3, SIX3-AS1, RHOQ, CRIPT, PIGF, ENSG00000279254, SPTBN1, RPS27A, CLHC1, VRK2, AC068193.1, SANBR, ENSG00000212978, DEMA1, LINC01805, PPP3R1-AS1, PROKR1, ANXA4, ENSG00000235035, VAX2, ENSG00000277764, WDR54, ENSG00000159239, LBX2,
LBX2-AS1, TLX2, MRPL19, GCFC2, AC005034.6, ENSG00000228225, CAPG, RNF181, ENSG00000288858, USP39, C2orf68, MRPL35, CHMP3, CHMP3-AS1, RMND5A, RNF103-CHMP3, KCNIP3, ENSG00000233275, AC012307.1, CNNM3, ANKRD39, UNC50, COA5, AFF3, AC092168.1,
RPL31, AC016738.1, CNOT11, ROSSALIND, AC108058.1, ENSG00000227513, BUB1, LOC105373554, FBLN7, ENSG00000231292, ENSG00000231926, RPL17P15, INHBB, LOC124907880, TFCP2L1, VMA22, IMP4, SMIM39, SMPD4BP, MZT2A, NCKAP5-AS1, NCKAP5, ENSG00000232606, ENSG00000279876, RNU6-601P,
AC104777.1, ENSG00000213201, AC018731.1, NEB, FMNL2, PRPF40A, DPP4, ENSG00000230918, ENSG00000254552, B3GALT1, AC073050.1, ENSG00000213160, MYO3B, DCAF17, METTL8, DLX2, DLX2-DT, ITGA6, GPR155, ENSG00000179997, WIPF1-AS1, ENSG00000237298, AC010680.5, CCDC141, ENSG00000236153,
ITGA4, ENSG00000234595, NUP35, SLC40A1, HIBCH, RNU6-1045P, NABP1, ENSG00000288900, ENSG00000236695, SLC39A10, ENSG00000230482, SATB2, C2orf69, LOC101927687, AC007272.1, PARD3B, NDUFS1, EEF1B2, ENSG00000223433, CCNYL1, AC083900.1, CPS1, LINC01963, AC098820.3, RPL37A,
RPL37A-DT, ENSG00000278004, MIR6809, BCS1L, ZNF142, CYP27A1, WNT10A, SERPINE2, DOCK10, SCYGR6, PID1, FBXO36, SP110, SP140L, NPPC, SH3BP4, MIR6811, AC145625.2, LINC01940, TANAR, MTERF4, ENSG00000289253, PDYN-AS1, TGM3, AP5S1,
RPS4XP2, PCNA, AL121757.2, PAK5, SNAP25-AS1, ANKEF1, DTD1, AL121761.1, NAA20, KIZ, NKX2-4, LOC105372558, ENSG00000236168, FRG1CP, ENSG00000291100, FRG1BP, TTLL9, CHMP4B, ZNF341-AS1, ENSG00000235214, EIF6, OSER1, OSER1-DT, AL021578.1, TP53RK,
ENSG00000271784, ENSG00000287335, PREX1, AL109610.1, PMEPA1, NKILA, STX16, STX16-NPEPL1, ATP5F1E, ENSG00000289837, MIR646, PSMA7, HRH3, RPS21, RPS21-DT, ENSG00000236527, AL096828.5, BIRC7, MIR3196, NKAIN4, FLJ16779, LIME1, UCKL1, TCEA2, OPRL1,
RGS19, ENSG00000279534, MRPL39, ENSG00000233036, HUNK, MRAP, OR7E23P, IFNAR2, IFNAR2-IL10RB, ITSN1, SLC5A3, MRPS6, ENSG00000272657, LINC01426, ENSG00000234703, ATP5MFP1, AP000696.3, RN7SL678P, LINC00114, ENSG00000205622, BACE2, AP001610.3, TRPM2, KRTAP10-2, KRTAP10-8,
ENSG00000289009, ITGB2, SPATC1L, ENSG00000228404, IL9RP6, ENSG00000290931, TUBA8, AC004461.2, TXNRD2, TANGO2, LINC02891, MED15, LINC01637, THAP7, THAP7-AS1, SDF2L1, AP000553.9, IGLV4-69, IGLV6-57, IGLV1-51, IGLV7-46, IGLV5-45, RGL4, ENSG00000218537, ADORA2A,
AP000355.1, PITPNB, ASCC2, CASTOR1, SLC35E4, MB, MPST, TST, MFNG, GGA1, RN7SL385P, POLR2F, C22orf23, PLA2G6, DMC1, MIEF1, ATF4, GRAP2, TMA7B, MCHR1, CENPM, NFAM1, RN7SKP80, PNPLA5, LINC00207,
PHF21B, RPS10P31, SMC1B, RIBC2, MIR6821, LINC01266, CRB3P1, AC022382.2, MIR378B, ATP2B2, HRH1, ATG7, ENSG00000225026, NR2C2, FGD5-AS1, SH3BP5-AS1, ENSG00000271943, RBMS3-AS1, ARPP21, SCN5A, PGAM1P3, ZNF621, ENSG00000232354, KLHL40, CCDC13,
TCAIM, AC104187.1, ZNF852, ZNF660, LARS2, UQCRC2P1, CCDC12, MIR1226, PLXNB1, SHISA5, KLHDC8B, ENSG00000235120, HYAL3, NAA80, ENSG00000235058, RBM15B, ENSG00000280422, ACY1, ENSG00000242849, GNL3, PBRM1, ENSG00000275956, MIR8064, ACTR8, DNASE1L3,
ACOX2, LINC00698, SYNPR, ATXN7, SCAANT1, ENSG00000241622, ENSG00000243915, CRYBG3, ENSG00000282527, RIOX2, ENSG00000248365, OR5K4, TBC1D23, AC129803.1, TOMM70, LNP1, AC079382.2, AC117435.1, AC078980.1, SLC35A5, ATG3, CCDC80, GTPBP8, AC074044.1, GRAMD1C,
ZBTB20-AS4, AC026341.2, ADPRH, ENSG00000272967, PARLP1, GSK3B, GSK3B-DT, AC079841.2, POLQ, WDR5B, ENSG00000242531, WDR5B-DT, PARP15, SLC49A4, HSPBAP1, AC112503.2, 7SK, SLC12A8, SLC41A3, ALDH1L1, MIR7976, ABTB1, CNBP, LOC105374101, ENSG00000270492,
RPL32P3, AC130888.1, TOPBP1, ENSG00000291042, ENSG00000243832, ENSG00000288700, PPP2R3A, PCCB, NCK1, NCK1-DT, AC007159.1, NMNAT3, ENSG00000288585, RASA2, RNF7, ENSG00000285558, LINC02032, AC092958.4, SERP1, SELENOT, P2RY14, MBNL1-AS1, AC026347.1, SYPL1P1, ENSG00000242151,
STRIT1, SSR3, BCHE, MECOM, TERC, Telomerase-vert, FNDC3B, EEF1B2P8, TBL1XR1, LINC02015, PARL, RPSAP31, ENSG00000283765, ST6GAL1, ENSG00000224187, LPP, ENSG00000236182, PYDC2, AC080129.1, ENSG00000232874, ATP13A3, LSG1, UBXN7, UBXN7-AS1, NCBP2,
NCBP2AS2, ENSG00000232832, NEUID, ENSG00000289983, TMEM175, GAK, ENSG00000273179, FGFR3, ASPNAT, ZFYVE28, CFAP99, FAM193A, AL121750.1, RGS12, LYAR, ZBTB49, WFS1, MRFAP1L1, MIR95, ZNF518B, ENSG00000287154, PROM1, ZEB2P1, SOD3, SMIM20,
STIM2, ENSG00000249452, AC110790.1, AC097451.1, ENSG00000248320, GABRG1, CORIN-AS1, OCIAD1, SNORA26, DANCR, LOC107986281, MIR4449, KDR, CEP135, GNRHR, ENSG00000162840, ENSG00000289942, ENSG00000251427, AC009570.1, SLC4A4, BTC, PARM1-AS1, AC096759.1, ENSG00000289443, HMGB1P44,
FRAS1, BMP2K-DT, MTCYBP44, ENOPH1, GPAT3, HSD17B11, RPL31P24, RN7SKP244, CCSER1, RN7SKP248, ENSG00000251309, TACR3, MCUB, LOC105377366, ENSG00000228814, LOC102723896, SNHG8, SNORA24, TNIP3, TRPC3, TRPC3-AS1, MFSD8, ABHD18, ENSG00000249311, RAB33B,
RAB33B-AS1, MAML3, ELMOD2, ENSG00000249661, RNF150, GUSBP5, HHIP, HHIP-AS1, SLC10A7, ENSG00000288998, ENSG00000287642, AC093599.1, LINC02433, ENSG00000249943, ENSG00000248755, SAP30, SAP30-DT, ENSG00000288776, GPM6A, ENSG00000177822, AC108142.1, AC107222.2, CENPU, MIR4455, LRP2BP,
ANKRD37, SDHA, CCDC127, ENSG00000286001, TPPP, ENSG00000289088, ZDHHC11B, LOC124906471, MIR6075, LINC02145, MED10, ENSG00000287031, ENSG00000278865, ANKH, ENSG00000272057, MARCHF11, RNA5SP179, CDH18, TRPC6P9, LINC02899, PDZD2, ADAMTS12, AMACR, ENSG00000289791, RICTOR,
ENSG00000289196, AC008875.3, CCL28, PELO, ITGA1, SNX18, PLPP1, ENSG00000248854, ENSG00000276214, SMIM15, ENSG00000251279, ENSG00000253801, LOC124900198, ENSG00000285804, IQGAP2, IQGAP2-AS1, RASGRF2, ENSG00000251450, ZCCHC9, CKMT2-AS1, RASA1, CCNH, ENSG00000285190, ENSG00000245526, ENSG00000289008,
MCTP1, PCSK1, LNPEP, RN7SKP62, SLCO4C1, RN7SL782P, TSLP, NREP, TSSK1B, CCDC112, LOC105379130, CCT5P1, AC018752.1, AC113418.1, SRFBP1, AC025465.4, AC011416.3, MEGF10, MEGF10-DT, ENSG00000248799, P4HA2, SLC22A5, MIR3936HG, GDF9, UQCRQ,
AC010307.3, CDKL3, UBE2B, ENSG00000273345, TXNDC15, TIFAB, SMAD5-AS1, ENSG00000274934, ENSG00000275646, ENSG00000277524, RN7SKP64, AC135457.1, SLC23A1, NRG2, RPL36P11, VTRNA1-1, ENSG00000292256, VTRNA1-3, NR3C1, DPYSL3, SLC6A7, SMIM3, CLMAT3, SAP30L, AC136424.2,
IL12B, ENSG00000280776, ENSG00000279739, RANBP17, STK10, LOC107986482, ENSG00000248996, DDX41, CLK4, CANX, HMGB3P22, MGAT4B, TRIM41, DUSP22, ENSG00000287265, SLC22A23, LOC105374901, AL136361.1, ENSG00000219375, ENSG00000219993, ELOVL2, GFOD1, ENSG00000237786, ENSG00000285639, E2F3-IT1,
BOLA2P3, ENSG00000288851, SLC17A3, ENSG00000242387, H3C4, H3C7, H4C8, ENSG00000289447, ENSG00000290009, H2BC17, H2AC17, ZSCAN12, ENSG00000286819, Z98745.2, OR2H2, ENSG00000270896, RNF39, ABCF1, ENSG00000290047, MRPS18B, RNU6-283P, MICB, MICB-DT, APOM, BAG6,
C6orf47, C2, EHMT2, ENSG00000237285, PSMB8-AS1, PSMB8, PSMB9, SYNGAP1, HMGA1, NUDT3, BLTP3A, FANCE, CLPS, LHFPL5, PANDAR, MTCH1, FGD2, USP49, KLHDC3, MEA1, LOC105375070, LOC124901321, SLC35B2, ENPP4, AL035701.1,
TNFRSF21, CD2AP, ENSG00000270761, RNU1-105P, TMEM14A, PTP4A1, AL135905.1, LOC128125822, FAM135A, FAM135A-AS1, SDCBP2P1, CDC50A, TMEM30A-DT, ENSG00000237174, RNU6-84P, TENT5A, TPBG, ENSG00000286875, UBE3D, DOP1A, ME1, NT5E, ZNF292, RNU4-70P, RPS7P8,
MMS22L, PRDM1, PDSS2, CCDC162P, SMPD2, PPIL6, TRAF3IP2, ENSG00000216723, KPNA5, FAM184A, RPL15P9, EYA4, MAP7, MAP7-AS1, SLC35D3, LOC124900217, TXLNB, RAB32, STXBP5-AS1, SAMD5, SASH1, ENSG00000236591, TAB2, PCMT1, AL590867.1,
AL355297.2, MIR4466, RN7SL173P, EZR, EZR-AS1, LOC124901449, IGF2R, LOC101929297, CEP43, Z94721.1, ENSG00000272980, Z94721.3, LOC154449, LOC285804, GET4, EIF3B, IQCE, AIMP2, PMS2, INTS15, ENSG00000233108, TMEM106B, AC011287.1, ETV1, ENSG00000290069,
PALS2, HOXA4, ENSG00000196295, NEUROD6, PDE1C, BBS9, RP9, ENSG00000274328, ENSG00000226212, ENSG00000248711, ENSG00000290065, UBE2D4, MYL7, H2AZ2, ADCY1, IGFBP1, TNS3, AC099681.2, PHKG1, ZNF107, ERV3-1, ENSG00000272693, LINC03006, LOC100996437, ENSG00000289015,
ENSG00000289177, GTF2IRD1P1, STAG3L4, RCC1L, POM121C, STEAP1, CLDN12, ENSG00000273299, NIPA2P1, PEX1, RBM48, COL1A2-AS1, COL1A2, SGCE, ZNF789, AZGP1P1, TRIP6, MIR6875, MIR4467, ENSG00000242154, AC073326.2, ENSG00000231210, ENSG00000275359, ANKRD7, WNT16,
FEZF1-AS1, LOC100420864, ARF5, RBM28, RNU7-27P, PRRT4, RN7SL306P, MEST, DGKI, ENSG00000289438, LUC7L2, FMC1, FMC1-LUC7L2, ADCK2, NDUFB2, NDUFB2-AS1, DENND11, ENSG00000288882, PIP, ENSG00000176510, OR6B1, PDIA4, ZNF777, ZNF775-AS1, GALNT11,
CNPY1, RNF32, RNF32-DT, ENSG00000229365, ZNF596, ENSG00000223508, AC004908.2, ENSG00000253262, ERI1, TNKS, SOX7, SOX7-AS1, NEIL2, RPL32P19, LOC100128993, SLC18A1, BMP1, RHOBTB2-AS1, ENSG00000253535, AC107373.3, AC009623.3, TRIM35, PTK2B, ENSG00000253907, AC108449.2,
ENSG00000254086, WRN, PURG, MAK16, UNC5D, LNCMB2, AC124067.4, ZNF703, EIF4EBP1, AC087623.3, ENSG00000289104, ENSG00000271938, ENSG00000289603, ENSG00000254131, THAP1, ENSG00000286837, AC024451.4, CLXN, ENSG00000254314, RB1CC1, ENSG00000288818, TCEA1, RPL26P26, ENSG00000278428, CLVS1,
BHLHE22, BHLHE22-AS1, RRS1, RRS1-DT, SGK3, SNORD87, TRPA1, ENSG00000250979, KCNB2, TERF1, AC111149.2, AC087672.1, LOC101927040, ENSG00000290914, ENSG00000231942, LOC100420845, ENSG00000253778, RIPK2, OSGIN2, TMEM64, LOC124906712, AC103409.1, LOC101926956, GEM, ENSG00000253217,
LOC124901990, AP003469.3, ENSG00000253633, AP000428.2, ANGPT1, RNA5SP275, NUDCD1, ENY2, ENPP2, HAS2, NTAQ1, ATAD2, RN7SKP155, TMEM65, SQLE, SQLE-DT, SOD1P3, LOC105375750, LINC02912, TG, ENSG00000283176, KHDRBS3, AC040914.1, LOC101928087, NAPRT,
AC067930.1, ENSG00000279605, EEF1D, TIGD5, EXOSC4, ENSG00000290230, VPS28, ZNF251, JAK2, ENSG00000231381, PTPRD, PTPRD-DT, MLLT3, ENSG00000277653, ENSG00000230097, RIGI, NFX1, TRBV23OR9-2, DNAI1, FAM219A, PIGO, PIGO-AS1, NPR2, ZCCHC7, LOC105376034,
POLR1E, DCAF10, PABIR1, TJP2, LOC124902178, CEMIP2, CARNMT1, VPS13A, VPS13A-AS1, HNRNPK, RMI1, NTRK2, AGTPBP1, SEMA4D, ROR2, ENSG00000225511, ENSG00000290644, ECM2, FAM120A, FAM120AOS, FBP2, PTCH1, ZNF782, ANKS6, TGFBR1,
MSANTD3, TMEFF1, ZNF189, MRPL50, FKTN, FKTN-AS1, RNA5SP293, CTNNAL1, TMEM245, TXN, PTGR1, PTBP3, SLC31A2, AMBP, MEGF9, PSMD5, PHF19, ENSG00000213467, OR1J1, NEK6, GOLGA1, RABEPK, ZBTB43, RALGPS1, PTRH1,
AK1, ST6GALNAC4, DNM1, ZDHHC12, ENSG00000223478, ENSG00000179082, AL391056.2, LOC105376292, ENSG00000288841, AL445645.1, PPP1R26-AS1, CAMSAP1, DKFZP434A062, GPSM1, SEC16A, ENSG00000148362, SSNA1, ANAPC2, BX255925.1, ENSG00000169084, ZBED1, STS, PUDP, MIR4767, MID1,
SCML1, ACOT9, MPC1L, AC092473.2, ENSG00000233033, ENSG00000228780, JADE3, RBM3, AC115618.1, FAM120C, SPIN3, ZC4H2, ENSG00000225925, STARD8, LINC00269, NONO, OGT, NHSL2, ENSG00000277922, APOOL, ZNF711, SATL1, SRPX2, TMEM35A, ARMCX2,
GPRASP1, BEX1, TCEAL4, RAB9B, ENSG00000288597, RNF128, NXT2, MEMO1P4, SMARCA1, APLN, XPNPEP2, ZDHHC9, ZNF280C, EOLA1-DT, MTMR1, TMEM187, TAFAZZIN, FAM50A, CLIC2, TRIM60P2Y
